# increased interleukin-10 secretion

Organism: Mus musculus
Source: Mouse Genome Informatics, Mammalian Phenotype annotations of single-gene genotypes

increase in the production or release of a cytokine produced by a variety of cell types, including T-cells, monocytes, dendritic cells and epithelial cells that exerts a variety of effects on immunoregulation and inflammation

Genes whose perturbation gives this phenotype (36):
- Grn (granulin): Grn<tm1.1Far>/Grn<tm1.1Far> PMID:23041626
- Lat2 (linker for activation of T cells family, member 2): Lat2<tm1Wz>/Lat2<tm1Wz> PMID:22308309
- Retnla (resistin like alpha): Retnla<tm1Mer>/Retnla<tm1Mer> PMID:19084112
- Flg (filaggrin): Flg<ft>/Flg<ft> PMID:19349982
- Gfi1 (growth factor independent 1 transcription repressor): Gfi1<tm1Tmo>/Gfi1<tm1Tmo> PMID:11810106
- Itk (IL2 inducible T cell kinase): Itk<tm1Ljb>/Itk<tm1Ljb> PMID:19416854
- Tcra (T cell receptor alpha chain): Tcra<Ln1Ogu>/Tcra<+> PMID:17785826
- Prf1 (perforin 1 (pore forming protein)): Prf1<tm1Sdz>/Prf1<tm1Sdz> PMID:17562770
- Nfil3 (nuclear factor, interleukin 3, regulated): Nfil3<tm1Pbro>/Nfil3<tm1Pbro> PMID:24442434
- Adam17 (a disintegrin and metallopeptidase domain 17): Adam17<tm1.1Srj>/Adam17<tm1.1Srj> PMID:20603312
- Il13ra2 (interleukin 13 receptor, alpha 2): Il13ra2<tm1Gru>/Il13ra2<tm1Gru> PMID:12642602
- Dpp3 (dipeptidylpeptidase 3): Dpp3<tm1d(EUCOMM)Hmgu>/Dpp3<tm1d(EUCOMM)Hmgu> PMID:31295380
- Spp1 (secreted phosphoprotein 1): Spp1<tm1Rit>/Spp1<tm1Rit> PMID:10657301
- Tfpi2 (tissue factor pathway inhibitor 2): Tfpi2<tm1Dgen>/Tfpi2<tm1Dgen> PMID:30254643
- Gstt2 (glutathione S-transferase, theta 2): Gstt2<em1Rmah>/Gstt2<em1Rmah> PMID:39201633
- Zc3h12d (zinc finger CCCH type containing 12D): Zc3h12d<tm1Tom>/Zc3h12d<tm1Tom> PMID:24415781
- Clec4d (C-type lectin domain family 4, member d): Clec4d<tm1.1Cfg>/Clec4d<tm1.1Cfg> PMID:23709686
- Tnfrsf21 (tumor necrosis factor receptor superfamily, member 21): Tnfrsf21<tm1Ddy>/Tnfrsf21<tm1Ddy> PMID:11485735
- Ccl2 (C-C motif chemokine ligand 2): Ccl2<tm1Rol>/Ccl2<tm1Rol> PMID:11257138
- Havcr1 (hepatitis A virus cellular receptor 1): Havcr1<tm1Vlcg>/Havcr1<tm1Vlcg> PMID:22144095
- Pink1 (PTEN induced putative kinase 1): Pink1<tm1Hbu>/Pink1<tm1Hbu> PMID:21249202
- Dusp4 (dual specificity phosphatase 4): Dusp4<Gt(XG164)Byg>/Dusp4<Gt(XG164)Byg> PMID:22101742
- Cd300a (CD300A molecule): Cd300a<tm1Shib>/Cd300a<tm1Shib> PMID:22826299
- Ifng (interferon gamma): Ifng<tm1Ts>/Ifng<tm1Ts> PMID:9973424
- Grem2 (gremlin 2, DAN family BMP antagonist): Grem2<tm1Akh>/Grem2<tm1Akh> PMID:27283840
- Cd44 (CD44 antigen): Cd44<tm1Mak>/Cd44<tm1Mak> PMID:19901064
- Marchf7 (membrane associated ring-CH-type finger 7): Marchf7<Gt(ROSABetageo)1Summ>/Marchf7<Gt(ROSABetageo)1Summ> PMID:15670816; Marchf7<Gt(ROSABetageo)1Summ>/Marchf7<+> PMID:15670816
- Mefv (Mediterranean fever): Mefv<tm5.1(MEFV)Chae>/Mefv<tm5.1(MEFV)Chae> PMID:21600797
- Gpr34 (G protein-coupled receptor 34): Gpr34<tm1.1Shbg>/Gpr34<tm1.1Shbg> PMID:21097509
- Pilrb1 (paired immunoglobin-like type 2 receptor beta 1): Pilrb1<tm1Pgh>/Pilrb1<tm1Pgh> PMID:20065029
- Mir155 (microRNA 155): Mir155<tm1Rsky>/Mir155<tm1Rsky> PMID:17463289
- Ccr4 (C-C motif chemokine receptor 4): Ccr4<tm1Pwr>/Ccr4<tm1Pwr> PMID:12154006
- Mgat5 (mannoside acetylglucosaminyltransferase 5): Mgat5<tm1Jwd>/Mgat5<tm1Jwd> PMID:15585841
- Hdac11 (histone deacetylase 11): Hdac11<tm1.2Mrl>/Hdac11<tm1.2Mrl> PMID:24747960
- Rgs16 (regulator of G-protein signaling 16): Rgs16<tm1.1Drue>/Rgs16<tm1.1Drue> PMID:22593615
- Nfkb2 (nuclear factor of kappa light polypeptide gene enhancer in B cells 2, p49/p100): Nfkb2<tm1Brv>/Nfkb2<tm1Brv> PMID:9314550

Identifier: MP:0008660
Synonyms: increased CSIF-10 secretion; increased cytokine synthesis inhibitory factor secretion; increased IL-10 secretion; increased IL10 secretion
Parent terms: is a abnormal interleukin-10 secretion
